cyclin D3-CDK4 complex
Canis lupus familiaris, Gene Ontology annotations

A protein complex consisting of cyclin D3 and cyclin-dependent kinase 4 (CDK4). Cyclins are characterized by periodicity in protein abundance throughout the cell cycle. Cyclin-dependent kinases represent a family of serine/threonine protein kinases that become active upon binding to a cyclin regulatory partner.

Identifier: GO:0097130
Parent terms: is a cyclin-dependent protein kinase holoenzyme complex
Aspect: cellular component
Evidence codes: IEA electronic annotation

Genes annotated directly (1):
- CCND3 (cyclin D3): part of, IEA
